ACBD5
Homo sapiens, miEAA, miRTarBase mature

microRNAs (62):
hsa-miR-142-3p, hsa-miR-5010-3p, hsa-miR-548f-5p, hsa-miR-20a-5p, hsa-miR-223-5p, hsa-miR-301a-3p, hsa-miR-1282, hsa-miR-190a-3p, hsa-miR-130b-3p, hsa-miR-122-3p, hsa-miR-20b-5p, hsa-miR-1297, hsa-miR-548aj-5p, hsa-miR-4465, hsa-miR-3668, hsa-miR-548aw, hsa-miR-4295, hsa-miR-4540, hsa-miR-4703-5p, hsa-miR-26a-5p, hsa-miR-519d-3p, hsa-miR-301b-3p, hsa-miR-17-5p, hsa-miR-106b-5p, hsa-miR-5011-5p,
hsa-miR-26b-5p, hsa-miR-16-5p, hsa-miR-16-2-3p, hsa-miR-5707, hsa-miR-6807-5p, hsa-miR-1468-3p, hsa-miR-6840-3p, hsa-miR-4731-3p, hsa-miR-4671-3p, hsa-miR-454-3p, hsa-miR-548g-5p, hsa-miR-195-3p, hsa-miR-6516-5p, hsa-miR-19b-3p, hsa-miR-19a-3p, hsa-miR-511-3p, hsa-miR-93-5p, hsa-miR-130a-3p, hsa-miR-4272, hsa-miR-665, hsa-miR-3689d, hsa-miR-4801, hsa-miR-495-5p, hsa-miR-5697, hsa-miR-6838-3p,
hsa-miR-6851-5p, hsa-miR-6073, hsa-miR-21-5p, hsa-miR-3942-5p, hsa-miR-3666, hsa-miR-1277-5p, hsa-miR-545-3p, hsa-miR-455-3p, hsa-miR-3190-3p, hsa-miR-6134, hsa-miR-6499-3p, hsa-miR-548x-5p
